Set: maturation of SSU-rRNA from tricistronic rRNA transcript (SSU-rRNA, 5.8S rRNA, LSU-rRNA) (GO:0000462)
Species: Drosophila melanogaster
Database: FlyEnrichr library GO Biological Process 2018
Set type: genes annotated to a Gene Ontology biological process

Genes (30):
CG32706 RpS14b CG40813 RpS8 CG7728 l(2)k09022 l(2)34Fd RpS21 CG14543 mRpS11 Sas10 CG11030 CG3735 CG7246 CG32708 l(3)72Dn Tsr1 CG1671 CG12325 CG10993 mRpS9 RpS16 CG2260 CG8461 CG5645
kz RpS14a CG3071 CG6999 sta
